# neurotransmitter transport

Organism: Homo sapiens
Source: Gene Ontology annotations
Aspect: biological process
Evidence codes: IDA direct assay; IEA electronic annotation; ISS sequence or structural similarity; NAS non-traceable author statement; TAS traceable author statement

The directed movement of a neurotransmitter into, out of or within a cell, or between cells, by means of some agent such as a transporter or pore. Neurotransmitters are any chemical substance that is capable of transmitting (or inhibiting the transmission of) a nerve impulse from a neuron to another cell.

Genes annotated directly (13):
- SLC6A15 (solute carrier family 6 member 15): involved in, NAS PMID:11112352; TAS
- SLC6A4 (solute carrier family 6 member 4): involved in, TAS; IEA; ISS (occurs in brain; has input serotonin)
- SLC22A2 (solute carrier family 22 member 2): involved in, IDA (has target start location external side of plasma membrane; has target end location cytoplasmic side of plasma membrane; has input noradrenaline; has target start location external side of plasma membrane; has target end location cytoplasmic side of plasma membrane) PMID:9687576; TAS
- SLC28A2 (solute carrier family 28 member 2): involved in, IDA (has target start location external side of plasma membrane; has target end location cytoplasmic side of plasma membrane; has input adenosine) PMID:10087507
- SLC29A2 (solute carrier family 29 member 2): involved in, IDA (has input adenosine; has target start location external side of plasma membrane; has target end location cytoplasmic side of plasma membrane) PMID:9396714
- SLC29A1 (solute carrier family 29 member 1 (Augustine blood group)): involved in, IDA (has input adenosine; has target start location external side of plasma membrane; has target end location cytoplasmic side of plasma membrane) PMID:9396714
- SLC22A3 (solute carrier family 22 member 3): involved in, IDA (has target start location external side of plasma membrane; has target end location cytoplasmic side of plasma membrane; has input dopamine; has target start location external side of plasma membrane; has target end location cytoplasmic side of plasma membrane) PMID:20858707
- SYNJ1 (synaptojanin 1): involved in, ISS
- SLC6A3 (solute carrier family 6 member 3): involved in, IEA; ISS (occurs in brain; has input dopamine)
- SLC6A16 (solute carrier family 6 member 16): involved in, NAS PMID:11112352
- SLC6A2 (solute carrier family 6 member 2): involved in, TAS; IEA; ISS (occurs in brain; has input noradrenaline)
- SLC22A1 (solute carrier family 22 member 1): involved in, IDA (has input serotonin; has target start location external side of plasma membrane; has target end location cytoplasmic side of plasma membrane; has input dopamine; has target start location external side of plasma membrane) PMID:24688079
- SLC29A4 (solute carrier family 29 member 4): involved in, IDA (has target start location external side of plasma membrane; has target end location cytoplasmic side of plasma membrane; has input dopamine; has target start location external side of plasma membrane; has target end location cytoplasmic side of plasma membrane) PMID:20858707; ISS (has target start location external side of plasma membrane; has target end location cytoplasmic side of plasma membrane; has input serotonin; occurs in choroid plexus; has input dopamine); ISS (occurs in brain; has input serotonin; occurs in brain; has input dopamine; occurs in brain); IEA

Genes annotated directly: involved in, IEA (12):
- A0AAG2SWV4
- CPLX1 (complexin 1)
- CPLX2 (complexin 2)
- CPLX3 (complexin 3)
- CPLX4 (complexin 4)
- GABRQ (gamma-aminobutyric acid type A receptor subunit theta)
- SLC18A1 (solute carrier family 18 member A1)
- SLC22A4 (solute carrier family 22 member 4)
- SLC29A3 (solute carrier family 29 member 3)
- SLC6A12 (solute carrier family 6 member 12)
- SLC6A6 (solute carrier family 6 member 6)
- SLC6A8 (solute carrier family 6 member 8)

Genes annotated directly: involved in, TAS; IEA (14):
- SLC17A6 (solute carrier family 17 member 6)
- SLC17A7 (solute carrier family 17 member 7)
- SLC17A8 (solute carrier family 17 member 8)
- SLC18A2 (solute carrier family 18 member A2)
- SLC18A3 (solute carrier family 18 member A3)
- SLC1A1 (solute carrier family 1 member 1)
- SLC1A2 (solute carrier family 1 member 2)
- SLC1A3 (solute carrier family 1 member 3)
- SLC1A6 (solute carrier family 1 member 6)
- SLC1A7 (solute carrier family 1 member 7)
- SLC6A1 (solute carrier family 6 member 1)
- SLC6A11 (solute carrier family 6 member 11)
- SLC6A13 (solute carrier family 6 member 13)
- SLC6A9 (solute carrier family 6 member 9)

Genes annotated directly: involved in, TAS (11):
- SLC32A1 (solute carrier family 32 member 1)
- SLC5A7 (solute carrier family 5 member 7)
- SLC38A2 (solute carrier family 38 member 2)
- SLC6A5 (solute carrier family 6 member 5)
- SLC6A20 (solute carrier family 6 member 20)
- SLC6A19 (solute carrier family 6 member 19)
- SLC6A14 (solute carrier family 6 member 14)
- CHAT (choline O-acetyltransferase)
- SLC25A18 (solute carrier family 25 member 18)
- SLC25A22 (solute carrier family 25 member 22)
- SLC6A7 (solute carrier family 6 member 7)

Further genes annotated to more specific terms (71):
AP2B1, ATP1A2, BEST1, BRSK1, CADPS, CADPS2, CDK5, DNAJC5, DOC2A, DOC2B, DVL1, EFR3A, GRM4, HRH3, LIN7A, LIN7B, LIN7C, NAPA, NRXN1, NRXN2, OTOF, PCLO, PDZD11, PIP5K1C, PNOC,
PPFIA3, PRRT2, PTPRN2, RAB3A, RIMS1, RIMS2, RIMS3, RPH3A, RPH3AL, SLC17A5, SLC18B1, SLC38A1, SNAP23, SNAP25, SNAP29, SNAP47, SNAPIN, SNCA, SNPH, STX11, STX19, STX1A, STX1B, STX2, STXBP1,
STXBP2, STXBP3, SV2A, SYN1, SYN2, SYN3, SYT1, SYT11, SYT12, SYT13, SYT2, SYT4, SYT5, SYT7, SYT8, SYT9, UNC13A, UNC13B, UNC13C, VAMP1, VAMP2

Identifier: GO:0006836
Parent terms: is a transport
Child terms with annotated genes: neurotransmitter uptake (26); neurotransmitter secretion (73); neurotransmitter loading into synaptic vesicle (7)
